Organism: Homo sapiens
Source: Gene Ontology annotations
Aspect: molecular function
Evidence codes: IBA biological aspect of ancestor; IDA direct assay; IEA electronic annotation; TAS traceable author statement

Genes annotated directly (3):
- UGT3A2 (UDP glycosyltransferase family 3 member A2): enables, IDA PMID:21088224; IDA PMID:22621930; IEA; IBA
- UGT3A1 (UDP glycosyltransferase family 3 member A1): enables, IDA PMID:22621930; IEA
- PIGA (phosphatidylinositol glycan anchor biosynthesis class A): enables, TAS

Genes annotated directly: enables, IEA; IBA (10):
- UGT2B10 (UDP glucuronosyltransferase family 2 member B10)
- UGT1A1 (UDP glucuronosyltransferase family 1 member A1)
- UGT1A6 (UDP glucuronosyltransferase family 1 member A6)
- UGT1A5 (UDP glucuronosyltransferase family 1 member A5)
- UGT1A9 (UDP glucuronosyltransferase family 1 member A9)
- UGT1A7 (UDP glucuronosyltransferase family 1 member A7)
- UGT1A10 (UDP glucuronosyltransferase family 1 member A10)
- UGT1A3 (UDP glucuronosyltransferase family 1 member A3)
- UGT1A4 (UDP glucuronosyltransferase family 1 member A4)
- UGT1A8 (UDP glucuronosyltransferase family 1 member A8)

Genes annotated directly: enables, IEA (12):
- UGT2B15 (UDP glucuronosyltransferase family 2 member B15)
- A4GNT (alpha-1,4-N-acetylglucosaminyltransferase)
- UGT8 (UDP glycosyltransferase 8)
- UGT2A2 (UDP glucuronosyltransferase family 2 member A2)
- UGT2A1 (UDP glucuronosyltransferase family 2 member A1 complex locus)
- UGT2A3 (UDP glucuronosyltransferase family 2 member A3)
- UGT2B7 (UDP glucuronosyltransferase family 2 member B7)
- A4GALT (alpha 1,4-galactosyltransferase (P1PK blood group))
- UGT2B11 (UDP glucuronosyltransferase family 2 member B11)
- UGT2B17 (UDP glucuronosyltransferase family 2 member B17)
- UGT2B4 (UDP glucuronosyltransferase family 2 member B4)
- UGT2B28 (UDP glucuronosyltransferase family 2 member B28)

Genes annotated directly: enables, IBA (5):
B3GALNT2 B3GNT6 B3GNT7 B3GNT8 B3GNT9

Complexes and other annotated entities (1):
- EXT1-EXT2 heparan sulfate biosynthesis complex: enables, IDA PMID:36593275

Further genes annotated to more specific terms (115):
A3GALT2, ABO, ALG13, ALG5, B3GALNT1, B3GALT1, B3GALT2, B3GALT4, B3GALT5, B3GALT6, B3GAT1, B3GAT2, B3GAT3, B3GLCT, B3GNT2, B3GNT3, B3GNT4, B3GNT5, B4GALNT1, B4GALNT2, B4GALNT3, B4GALNT4, B4GALT1, B4GALT2, B4GALT3,
B4GALT4, B4GALT5, B4GALT6, B4GALT7, B4GAT1, C1GALT1, CHPF, CHPF2, CHSY1, CHSY3, COLGALT1, COLGALT2, CSGALNACT1, CSGALNACT2, EOGT, EPM2A, EXT1, EXT2, EXTL1, EXTL2, EXTL3, GALNT1, GALNT10, GALNT11, GALNT12,
GALNT13, GALNT14, GALNT15, GALNT16, GALNT17, GALNT18, GALNT2, GALNT3, GALNT4, GALNT5, GALNT6, GALNT7, GALNT8, GALNT9, GALNTL6, GBGT1, GCNT1, GCNT2, GCNT3, GCNT4, GCNT7, GXYLT1, GXYLT2, GYG1, GYG2,
GYS1, GYS2, HAS1, HAS2, HAS3, HEXA, HEXB, LALBA, LARGE1, LARGE2, LFNG, MFNG, MGAT1, MGAT2, MGAT3, MGAT4A, MGAT4B, MGAT4C, MGAT4D, MGAT5, MGAT5B, OGT, PIGP, PIGQ, PIGY,
PLOD3, POGLUT1, POGLUT2, POGLUT3, POMGNT1, POMGNT2, QTGAL, RFNG, RXYLT1, UGCG, UGGT1, UGGT2, XXYLT1, XYLT1, XYLT2

GO term: UDP-glycosyltransferase activity
Catalysis of the transfer of a glycosyl group from a UDP-sugar to a small hydrophobic molecule.
Identifier: GO:0008194
Parent terms: is a glycosyltransferase activity
Child terms with annotated genes: acetylglucosaminyltransferase activity (44); acetylgalactosaminyltransferase activity (33); glucuronosyltransferase activity (34); UDP-galactosyltransferase activity (24); UDP-glucosyltransferase activity (16); UDP-xylosyltransferase activity (12); hyaluronan synthase activity (3)
